Organism: Sus scrofa
Source: Gene Ontology annotations
Aspect: biological process
Evidence codes: IEA electronic annotation

Genes annotated directly (3):
- KCNIP3 (potassium voltage-gated channel interacting protein 3): involved in, IEA
- SNCA (synuclein alpha): involved in, IEA
- THBS1 (thrombospondin 1): involved in, IEA

Further genes annotated to more specific terms (3):
FBP1 SLC41A1 KCNA1

GO term: response to magnesium ion
Any process that results in a change in state or activity of a cell or an organism (in terms of movement, secretion, enzyme production, gene expression, etc.) as a result of a magnesium ion stimulus.
Identifier: GO:0032026
Parent terms: is a response to metal ion
Child terms with annotated genes: cellular response to magnesium ion (3)
